# small molecule binding

Organism: Sus scrofa
Source: Gene Ontology annotations
Aspect: molecular function
Further genes annotated only to more specific terms: 4014
Evidence codes: IBA biological aspect of ancestor; IEA electronic annotation; IPI physical interaction

Binding to a small molecule, any low molecular weight, monomeric, non-encoded molecule.

Genes annotated directly (4):
- LOC102166306 (albumin superfamily member 1): enables, IBA
- AFP (alpha fetoprotein): enables, IBA
- TTR (transthyretin): enables, IPI with all-trans-retinoic acid PMID:21147258; IPI with pentachlorophenol PMID:21147258; IPI with CHEBI:230446 PMID:21147258; IPI with 3,3',5,5'-tetrabromobisphenol A PMID:21147258; 2 more
- ALB (albumin): enables, IPI with CHEBI:230446 PMID:21147258

Genes annotated directly: enables, IEA (28):
OSBP F1S004 F1SG31 LCN2 LCN9 K7GLE5 F1SG30 LCN6 OBP LCN15 LCN8 LCN12 LCN10 SAL1 LCN5 DCAF15 YARS1 METTL17 A0A8W4FK25 K7GRW4 A0A5G2RAF6 PAEP IBSP LOX LOC102160290
OBP2B P81245 PTGDS

Identifier: GO:0036094
Parent terms: is a binding
Child terms with annotated genes: acyl binding (1); selenium binding (2); oxygen binding (19); vitamin binding (106); ion binding (3872); organic acid binding (133); alcohol binding (57); hydroxyapatite binding (1); monosaccharide binding (46); quinone binding (14); quaternary ammonium group binding (29); metal cluster binding (53); carbon monoxide binding (1); nitric oxide binding (2); heterocyclic compound binding (1885); tetrahydrofolyl-poly(glutamate) polymer binding (1)
